Organism: Mus musculus
Source: Gene Ontology annotations
Aspect: biological process
Evidence codes: IDA direct assay; IEA electronic annotation; ISO sequence orthology

Genes annotated directly (3):
- Cyp2u1 (cytochrome P450, family 2, subfamily u, polypeptide 1): involved in, IEA; ISO
- Cyp4a12a (cytochrome P450, family 4, subfamily a, polypeptide 12a): involved in, IDA PMID:17112342
- Cyp4a12b (cytochrome P450, family 4, subfamily a, polypeptide 12B): involved in, IDA PMID:17112342

Genes annotated directly: involved in, ISO (4):
Ahr, Cyp4f14, Cyp4f15, Cyp4f18

GO term: omega-hydroxylase P450 pathway
The chemical reactions and pathways by which arachidonic acid is converted to other compounds initially by omega-hydroxylation.
Identifier: GO:0097267
Synonyms: P450 omega-hydroxylase pathway
Parent terms: is a arachidonate metabolic process
